Organism: Candida tropicalis MYA-3404
Source: Gene Ontology annotations
Aspect: biological process
Evidence codes: IEA electronic annotation

Genes annotated directly (1):
- CTRG_04946 (uncharacterized protein): acts upstream of or within, IEA

GO term: ribosomal large subunit biogenesis
A cellular process that results in the biosynthesis of constituent macromolecules, assembly, and arrangement of constituent parts of a large ribosomal subunit; includes transport to the sites of protein synthesis.
Identifier: GO:0042273
Synonyms: ribosomal large subunit biogenesis and assembly
Parent terms: is a ribonucleoprotein complex biogenesis; part of ribosome biogenesis
